Organism: Homo sapiens
Source: miEAA, NPInter mature

microRNAs (1):
- hsa-miR-744-3p

microRNA set: MARCH3
